Transcription factor: MBD4 (methyl-CpG binding domain 4, DNA glycosylase)
Species: Homo sapiens
Database: ChEA3 tissue library, adipose
Content: genes co-expressed with the factor in samples of this tissue

Co-expressed genes (300):
RMP64, FSAF1, RBM34, NKAPD1, GOLGA5, TSLIG2, PARN, CFAP36, STX18, CCDC47, IWS1, ZFP69, RNMT, HELQ, IMPACT, TBP, IFT74, RSL1D1, NAE1, CEBPZ, THUMPD2, AIMP1, NGLY1, SLC4A1AP, TAX1BP1,
ZNF461, ZNF222, DDX47, BBS7, MTM1, DDX46, MPHOSPH10, NAA50, MTRR, ZNF223, TRAFD1, TOR1AIP1, ZNF227, DNAAF11, LRRC27, CLINT1, CCNB1IP1, TRIQK, FIP1L1, DHX40, METAP2, PRRG1, AATF, USP39, QNG1,
CCDC25, ZNF502, ZNF18, ZMAT2, INTS8, ANKRA2, SAAL1, ZNF530, KDM1B, ZNF146, BCCIP, TRAPPC13, USP48, GOPC, SLC10A7, INTS14, NAP1L1, BBS4, MBIP, MYNN, CUTC, PMS1, ZNF343, ZBTB49, LZTFL1,
CCDC59, DYRK4, ORMDL1, MAT2B, GDAP1, GCLM, NSMCE2, UBLCP1, PRUNE1, TRIT1, RPL6, TMEM59, HNRNPDL, ZC3H15, REEP3, SLC30A9, NAA16, LAMP2, USO1, CEP44, ZDHHC6, UTP15, MIER1, LPCAT2, ATP6AP2,
CNOT10, RECQL, CCNJ, COMMD2, NUP107, LIN9, GORAB, GORASP2, ZMYM6, TCFL5, UCHL5, LXN, AC008074.1, LRRC23, PSME1, SRP72, ZNF30, PRPF4, DERL1, ZFP1, ANP32B, RHOA, IPMK, SCFD1, TATDN3,
ZMYM1, RAP1A, NOL8, CSTF3, CCDC112, CHRAC1, SPAST, IFT54, PRKAB2, ZNF846, POT1, ZNF197, PMS2, MRFAP1L1, MPHOSPH6, ZNF823, RCBTB1, ZNF230, NUDT12, ALKBH8, HTATIP2, PRIMPOL, SLC35D2, TRMT1L, MIS12,
SLC35A5, ELP1, SNIP1, RBAK, VRK1, MAPDA, PLRG1, CCDC174, STAM2, AP1AR, ARL13B, CUL4B, FUBP1, ZBTB6, TGS1, EID1, OLA1, ANP32E, ZNF143, ZNF300, MSL3, RAD17, ETAA1, RTCA, CANX,
CD1D, SMARCAD1, GULP1, FBXO38, MTDH, EFCAB7, LTV1, SDCBP, ZNF184, ZNF25, UBA3, TMEM87A, ZFP37, VPS26A, RPL7, AHCYL1, HDAC8, PCYOX1L, ZNF182, CISD2, ZNF684, UBE2K, TMX3, GTPBP10, RNF170,
PBDC1, HAUS8, SLC35A1, PIWIL4, SS18, ERLIN1, UTP6, MTCP1, PPWD1, ANKRD49, DDX10, RWDD3, WBP4, RPS25, ABI1, TDP2, LARS1, MAGOH, MTNAP1, SPA17, RPGR, BRAP, RBBP8, TAF2, DCP1B,
UFL1, NACA, SART3, NUP42, CEP83, MACO1, RP11-244H3.4, AP3B1, ZHX1-C8orf76, TENT2, GLT8D1, OVGP1, POLR3F, RIMS3, ODR4, UBE2J1, PDCD7, RIOK1, CCDC163, SELENOS, SNX2, RPS16, ZNF135, ABCB7, TUBE1,
NUCKS1, CROT, PHF20, CCDC191, KIF3A, DNM1L, CAMLG, THRAP3, FSD1L, METTL4, ZNF700, TBK1, CASP4, PHAX, TCEA1, RPAP3, NCBP2, S100A2, VPS50, RPL31, MRPS22, MTIF2, TRAPPC11, RARS2, OPTN,
NFYA, LRRC34, USP47, KLHL12, CDC27, ZNF260, RBMX2, FKTN, GTF3C6, ENOX2, UBXN4, ZNF597, WASHC3, SNRNP48, CBX3, CAP1, EIF5B, GPRASP3, TDRD1, RTF1, CPSF3, THOC5, TPRKB, ADAT2, ELMOD2
